Organism: Xenopus tropicalis
Source: Alliance of Genome Resources disease annotations
Evidence codes: IEA electronic annotation

Associated genes (1):
- robo1 (roundabout guidance receptor 1): implicated via orthology, IEA based on ROBO1 (Hsa)

Disease: autosomal recessive congenital nystagmus
A congenital nystagmus characterized by autosomal recessive inheritance.
Identifier: DOID:0111797
Synonyms: congenital motor nystagmus, autosomal recessive
Parent terms: is a autosomal recessive disease; is a congenital nystagmus
Child terms with annotated genes: autosomal recessive congenital nystagmus 8 (1)
